KCNK16 (Homo sapiens): relations recorded in curated interaction databases

KCNK16 interacts with ALG9 (IntAct/BioGRID) [PMID 26186194, 28514442, 33961781]; B3GAT3 (BioGRID) [PMID 33961781]; BRI3BP (BioGRID) [PMID 33961781]; C1GALT1C1 (BioGRID) [PMID 26186194]; CCPG1 (IntAct/BioGRID) [PMID 26186194, 28514442, 33961781]; CCT7 (IntAct/BioGRID) [PMID 30021884]; CYP51A1 (BioGRID) [PMID 26186194, 33961781]; DNAJB9 (BioGRID) [PMID 26186194]; DNAJC16 (BioGRID) [PMID 33961781]; EMC10 (BioGRID) [PMID 26186194, 33961781]; EMC8 (IntAct/BioGRID) [PMID 26186194, 28514442]; ERMP1 (BioGRID) [PMID 33961781]; FAM131B (BioGRID) [PMID 26186194]; FNDC3A (IntAct/BioGRID) [PMID 26186194, 28514442]; GHDC (IntAct/BioGRID) [PMID 26186194, 28514442, 33961781]; GJA1 (BioGRID) [PMID 26186194]; GPAA1 (BioGRID) [PMID 26186194, 33961781]; GPX8 (BioGRID) [PMID 33961781]; GRAMD1A (IntAct/BioGRID) [PMID 26186194, 28514442, 33961781]; HMGCR (BioGRID) [PMID 26186194]; HMGN2 (IntAct/BioGRID) [PMID 30021884]; LSR (BioGRID) [PMID 26186194]; NPLOC4 (IntAct/BioGRID) [PMID 26186194, 28514442, 33961781]; OTX1 (IntAct/BioGRID) [PMID 25416956]; PDZD8 (BioGRID) [PMID 33961781].
KCNK16 interacts with PIGO (BioGRID) [PMID 26186194]; POMT1 (BioGRID) [PMID 26186194]; PREB (BioGRID) [PMID 33961781]; RETSAT (BioGRID) [PMID 26186194, 33961781]; RMDN3 (BioGRID) [PMID 33961781]; RNF185 (BioGRID) [PMID 33961781]; RNF5 (BioGRID) [PMID 33961781]; RPL26 (IntAct/BioGRID) [PMID 30021884]; SEC62 (IntAct/BioGRID) [PMID 26186194, 28514442, 33961781]; SLC12A9 (BioGRID) [PMID 33961781]; SLC27A3 (BioGRID) [PMID 33961781]; TMUB1 (IntAct/BioGRID) [PMID 26186194, 28514442]; TMX2 (IntAct/BioGRID) [PMID 26186194, 28514442, 33961781]; UBAC2 (BioGRID) [PMID 33961781]; UBXN7 (IntAct/BioGRID) [PMID 26186194, 28514442, 33961781]; UFD1 (BioGRID) [PMID 26186194].